Relations of Homo sapiens RNF38 in MSigDB transcription factor motif sets, through Pathway Commons

RNF38 has its expression controlled by ATF3; CEBPA; FOXO4; GTF2A1; GTF2A2; LEF1; MYB; NR3C1; PAX4; PGR; POU2F1; SP1; TCF3; ZEB1.